# RNA POLYMERASE III

Organism: Homo sapiens
Source: Enrichr library CM4AI U2OS Protein Localization Assemblies
Set type: subunits of a protein complex or assembly
Resource: https://cm4ai.org/

Genes (9):
- GPN3 (GPN-loop GTPase 3)
- POLR1D (RNA polymerase I and III subunit D)
- POLR2E (RNA polymerase II, I and III subunit E)
- POLR2H (RNA polymerase II, I and III subunit H)
- POLR2L (RNA polymerase II, I and III subunit L)
- POLR3D (RNA polymerase III subunit D)
- POLR3F (RNA polymerase III subunit F)
- POLR3K (RNA polymerase III subunit K)
- RECQL5 (RecQ like helicase 5)
